Gene list: PMC3788099 F7
Species: Homo sapiens
Database: Enrichr library PFOCR Pathways 2023
Study: PMC3788099
Set type: genes read from a pathway figure of a published paper
Resource: https://pfocr.wikipathways.org/

Genes (65):
- FCGR2A (Fc gamma receptor IIa)
- GM13305
- HLA-DRA (major histocompatibility complex, class II, DR alpha)
- MYD88 (MYD88 innate immune signal transduction adaptor)
- CCR1 (C-C motif chemokine receptor 1)
- TREM2 (triggering receptor expressed on myeloid cells 2)
- APC (APC regulator of Wnt signaling pathway)
- IL11RA (interleukin 11 receptor subunit alpha)
- PTPRC (protein tyrosine phosphatase receptor type C)
- H2-DMB1
- ITGA4 (integrin subunit alpha 4)
- PRKCA (protein kinase C alpha)
- HIF1A (hypoxia inducible factor 1 subunit alpha)
- CD93 (CD93 molecule)
- CD40 (CD40 molecule)
- CD14 (CD14 molecule)
- FCGR1A (Fc gamma receptor Ia)
- GAB2 (GRB2 associated binding protein 2)
- IGF2R (insulin like growth factor 2 receptor)
- SEMA4D (semaphorin 4D)
- H2-AA
- TLR2 (toll like receptor 2)
- CD4 (CD4 molecule)
- IL11RA2
- CD59B
- LYN (LYN proto-oncogene, Src family tyrosine kinase)
- CD69 (CD69 molecule)
- MSR1 (macrophage scavenger receptor 1)
- TLR5 (toll like receptor 5)
- IL1B (interleukin 1 beta)
- IRF5 (interferon regulatory factor 5)
- FCGR3A (Fc gamma receptor IIIa)
- ITGAX (integrin subunit alpha X)
- ITGB2 (integrin subunit beta 2)
- IL17RA (interleukin 17 receptor A)
- HLA-DMB (major histocompatibility complex, class II, DM beta)
- HLA-DMA (major histocompatibility complex, class II, DM alpha)
- FCGR3
- CYBB (cytochrome b-245 beta chain)
- CD58 (CD58 molecule)
- HLA-DQA1 (major histocompatibility complex, class II, DQ alpha 1)
- CD53 (CD53 molecule)
- ITGAM (integrin subunit alpha M)
- FCGR1
- H2-DMB2
- CD59 (CD59 molecule (CD59 blood group))
- TYROBP (transmembrane immune signaling adaptor TYROBP)
- HLA-DOB (major histocompatibility complex, class II, DO beta)
- FCGR4
- PRKCD (protein kinase C delta)
- H2-EA
- WAS (WASP actin nucleation promoting factor)
- H2-OB
- BCL2 (BCL2 apoptosis regulator)
- CD86 (CD86 molecule)
- VCAM1 (vascular cell adhesion molecule 1)
- TLR7 (toll like receptor 7)
- CD44 (CD44 molecule (IN blood group))
- IL11RA1
- CD74 (CD74 molecule)
- VEGFA (vascular endothelial growth factor A)
- IRF8 (interferon regulatory factor 8)
- HLA-DRB1 (major histocompatibility complex, class II, DR beta 1)
- BID (BH3 interacting domain death agonist)
- H2-DMA
